double-strand break repair via alternative nonhomologous end joining
Homo sapiens, Harmonizome dataset GO Biological Process Annotations

An instance of double-strand break repair via nonhomologous end joining that is independent of factors important for V(D)J recombination (as opposed to classical nonhomologous end joining). It often results in a deletion with microhomology (i.e. 5-25bp homology) at the repair junction. Among different subclasses of nonhomologous end joining (NHEJ), alternative NHEJ appears to play a significant role in the etiology of mutations that arise during cancer development and treatment. (Gene Ontology, GO_0097681)

Link: http://amigo.geneontology.org/amigo/term/GO:0097681
Set type: biological process
Association: gene-biological process associations from curated gene annotations
Measurement: association by literature curation

Genes (1):
- POLQ (DNA polymerase theta)
